Organism: Homo sapiens
Source: Harmonizome dataset DISEASES Text-mining Gene-Disease Association Evidence Scores
Set type: disease
Association: gene-disease associations from automated text-mining of biomedical literature
Measurement: association by text-mining

Genes (20):
- RHCE (Rh blood group CcEe antigens)
- RHD (Rh blood group D antigen)
- AFP (alpha fetoprotein)
- CSH1 (chorionic somatomammotropin hormone 1)
- CSH2 (chorionic somatomammotropin hormone 2)
- PSG9 (pregnancy specific beta-1-glycoprotein 9)
- TFPI2 (tissue factor pathway inhibitor 2)
- EPGN (epithelial mitogen)
- KCNAB2 (potassium voltage-gated channel subfamily A regulatory beta subunit 2)
- NPPC (natriuretic peptide C)
- AMD1 (adenosylmethionine decarboxylase 1)
- PAPPA (pappalysin 1)
- NPPA (natriuretic peptide A)
- NPPB (natriuretic peptide B)
- COL1A2 (collagen type I alpha 2 chain)
- FTH1 (ferritin heavy chain 1)
- FTL (ferritin light chain)
- MSH6 (mutS homolog 6)
- MME (membrane metalloendopeptidase)
- EPO (erythropoietin)

Gene list: rh isoimmunization
